Cystathioninuria
Homo sapiens, Human Phenotype Ontology gene annotations

An elevated urinary concentration of cystathionine.

Identifier: HP:0003153
Synonyms: High urine cystathionine levels
Parent terms: is a Increased urinary non-proteinogenic amino acid level

Genes with this phenotype in their diseases (4):
- CTH (cystathionine gamma-lyase): cystathioninuria (OMIM:219500); Cystathioninuria (ORPHA:212, obligate)
- LMBRD1 (LMBR1 domain containing 1): methylmalonic aciduria and homocystinuria type cblF (OMIM:277380)
- MMACHC (metabolism of cobalamin associated C): methylmalonic aciduria and homocystinuria type cblC (OMIM:277400)
- PRDX1 (peroxiredoxin 1): methylmalonic aciduria and homocystinuria type cblC (OMIM:277400)
